positive regulation of glial cell apoptotic process
Drosophila melanogaster, Gene Ontology annotations

Any process that activates or increases the frequency, rate, or extent of glial cell apoptotic process.

Identifier: GO:0034352
Synonyms: up regulation of glial cell apoptosis; up-regulation of glial cell apoptosis; upregulation of glial cell apoptosis
Parent terms: is a regulation of glial cell apoptotic process; is a positive regulation of apoptotic process
Regulates: positively regulates glial cell apoptotic process
Aspect: biological process
Evidence codes: IMP mutant phenotype

Genes annotated directly (1):
- Dark (Death-associated APAF1-related killer): involved in, IMP PMID:16645639
